Disease: MYH-9 related disease
Species: Danio rerio
Database: Alliance of Genome Resources disease annotations
Description: A blood platelet disease that has material basis in mutations in the MYH9 gene. It is characterized by thrombocytopenia, enlarged platelets, sensorineural hearing loss and presenile cataract.
Identifier: DOID:0060651
Synonyms: Alport syndrome with leukocyte inclusions and macrothrombocytopenia; Alport syndrome with macrothrombocytopenia; APSM; autosomal dominant MYH9 spectrum disorders; BDPLT6; bleeding disorder, platelet-type, 6
Parent terms: is a sensorineural hearing loss; is a thrombocytopenia; is a blood platelet disease
Child terms with annotated genes: autosomal dominant nonsyndromic deafness 17 (2)
Evidence codes: IEA electronic annotation

Associated genes (6):
- myh10 (myosin, heavy chain 10, non-muscle): implicated via orthology, IEA based on zip (Dme)
- myh11a (myosin, heavy chain 11a, smooth muscle): implicated via orthology, IEA based on zip (Dme)
- myh14 (myosin, heavy chain 14, non-muscle): implicated via orthology, IEA based on zip (Dme)
- myh9b (myosin, heavy chain 9b, non-muscle): implicated via orthology, IEA based on MYH9 (Hsa), Myh9 (Mmu), zip (Dme) | marker via orthology, IEA based on MYH9 (Hsa)
- myh11b (myosin, heavy chain 11b, smooth muscle): implicated via orthology, IEA based on zip (Dme)
- myh9a (myosin, heavy chain 9a, non-muscle): implicated via orthology, IEA based on MYH9 (Hsa), Myh9 (Mmu), zip (Dme) | marker via orthology, IEA based on MYH9 (Hsa)
